GO term: nuclear exosome (RNase complex)
Species: Sus scrofa
Database: Gene Ontology annotations
Description: A ribonuclease complex that has 3-prime to 5-prime processive and distributive hydrolytic exoribonuclease activity and endoribonuclease activity, producing 5-prime-phosphomonoesters. Participates in a multitude of cellular RNA processing and degradation events preventing nuclear export and/or translation of aberrant RNAs. Restricted to processing linear and circular single-stranded RNAs (ssRNA) only. RNAs with complex secondary structures may have to be unwound or pre-processed by co-factors prior to entering the complex, esp if the 3-prime end is structured.
Identifier: GO:0000176
Synonyms: eukaryotic exosome multienzyme ribonuclease complex; nuclear exosome (ribonuclease complex); nuclear exosome multienzyme ribonuclease complex
Parent terms: is a exosome (RNase complex); is a nuclear protein-containing complex; part of nuclear lumen
Aspect: cellular component
Evidence codes: IBA biological aspect of ancestor; IEA electronic annotation

Genes annotated directly (4):
- EXOSC10 (exosome component 10): part of, IEA
- WDR74 (WD repeat domain 74): colocalizes with, IEA
- MTREX (Mtr4 exosome RNA helicase): colocalizes with, IEA
- NVL (nuclear VCP like): colocalizes with, IEA

Genes annotated directly: part of, IBA; IEA (4):
DIS3 EXOSC2 EXOSC3 EXOSC9

Genes annotated directly: part of, IBA (5):
- EXOSC1 (exosome component 1)
- EXOSC4 (exosome component 4)
- EXOSC6 (exosome component 6)
- EXOSC7 (exosome component 7)
- EXOSC8 (exosome component 8)
